# GO0051056 regulation of small gtpase mediated signal transduction

Organism: Mus musculus
Source: miEAA, miRWalk GO mature

microRNAs (22):
mmu-miR-19b-3p, mmu-miR-340-5p, mmu-miR-17-5p, mmu-miR-103-3p, mmu-miR-137-3p, mmu-miR-26a-5p, mmu-miR-136-5p, mmu-miR-301b-3p, mmu-miR-297a-5p, mmu-miR-223-3p, mmu-miR-24-3p, mmu-miR-324-3p, mmu-miR-541-5p, mmu-miR-758-3p, mmu-miR-190a-5p, mmu-miR-181a-5p, mmu-miR-149-5p, mmu-miR-15a-5p, mmu-miR-425-5p, mmu-miR-9-5p, mmu-miR-34b-5p, mmu-miR-128-3p
